Phenotype: abnormal conjunctiva goblet cell morphology
Species: Mus musculus
Database: Mouse Genome Informatics, Mammalian Phenotype annotations of single-gene genotypes
Description: any structural anomaly of a goblet cell that is part of the epithelium of the conjunctiva, and is the source of tear mucins which are secreted from it
Identifier: MP:0012164
Synonyms: abnormal conjunctival goblet cell morphology
Parent terms: is a abnormal conjunctival epithelium morphology
Child terms with annotated genes: abnormal conjunctiva goblet cell number (2)

Genes whose perturbation gives this phenotype (3):
- Muc5ac (mucin 5, subtypes A and C, tracheobronchial/gastric): Muc5ac<tm1.1Evns>/Muc5ac<tm1.1Evns> PMID:23272068
- Nfkbiz (nuclear factor of kappa light polypeptide gene enhancer in B cells inhibitor, zeta): Nfkbiz<tm1Aki>/Nfkbiz<tm1Aki> PMID:15241416
- Nrtn (neurturin): Nrtn<tm1Jmi>/Nrtn<tm1Jmi> PMID:14507865

Further genes annotated to more specific terms (1):
- Thbs1 (thrombospondin 1)
